GO term: negative regulation of lipid storage
Species: Arabidopsis thaliana
Database: Gene Ontology annotations
Description: Any process that decreases the rate, frequency or extent of lipid storage. Lipid storage is the accumulation and maintenance in cells or tissues of lipids, compounds soluble in organic solvents but insoluble or sparingly soluble in aqueous solvents. Lipid reserves can be accumulated during early developmental stages for mobilization and utilization at later stages of development.
Identifier: GO:0010888
Parent terms: is a regulation of lipid storage; is a negative regulation of cellular process; is a negative regulation of lipid localization
Regulates: negatively regulates lipid storage
Aspect: biological process
Evidence codes: IMP mutant phenotype

Genes annotated directly (1):
- ATS1: involved in, IMP PMID:16961733
